# axonemal central apparatus

Organism: Sus scrofa
Source: Gene Ontology annotations
Aspect: cellular component
Evidence codes: IBA biological aspect of ancestor; IEA electronic annotation

Part of the 9+2 axoneme, that occurs in most motile cilia, consisting of the pair of two single central microtubules and their associated structures which include the central pair projections, the central pair bridges linking the two tubules, and the central pair caps which are attached to the distal or plus ends of the microtubules.

Genes annotated directly (3):
- CFAP65 (cilia and flagella associated protein 65): located in, IEA
- SPAG16 (sperm associated antigen 16): is active in, IBA | located in, IEA
- SPAG17 (sperm associated antigen 17): is active in, IBA | located in, IEA

Further genes annotated to more specific terms (1):
CCDC13

Identifier: GO:1990716
Parent terms: is a cellular anatomical structure; part of axoneme
Child terms with annotated genes: axonemal central pair (1)
